Organism: Homo sapiens
Source: miEAA, GO Annotations indirect mature

microRNAs (11):
hsa-miR-106a-5p, hsa-miR-106b-5p, hsa-miR-122-5p, hsa-miR-132-3p, hsa-miR-146a-5p, hsa-miR-192-5p, hsa-miR-215-5p, hsa-miR-224-5p, hsa-miR-26b-5p, hsa-miR-34a-5p, hsa-miR-484

microRNA set: lymphocyte apoptotic process (GO:0070227)
